GO0050868 negative regulation of t cell activation
Mus musculus, miEAA, miRWalk GO mature

microRNAs (12):
- mmu-miR-124-3p
- mmu-miR-136-5p
- mmu-miR-17-5p
- mmu-miR-19b-3p
- mmu-miR-21a-5p
- mmu-miR-26a-5p
- mmu-miR-301b-3p
- mmu-miR-30e-5p
- mmu-miR-340-5p
- mmu-miR-362-5p
- mmu-miR-425-5p
- mmu-miR-7b-5p
